Organism: Sus scrofa
Source: Gene Ontology annotations
Aspect: molecular function
Evidence codes: IEA electronic annotation

Genes annotated directly (3):
- TRMT10A (tRNA methyltransferase 10A): enables, IEA
- TRMT10B (tRNA methyltransferase 10B): enables, IEA
- TRMT10C (tRNA methyltransferase 10C, mitochondrial RNase P subunit): enables, IEA

GO term: tRNA (guanosine(9)-N1)-methyltransferase activity
Catalysis of the reaction: guanosine9 in tRNA + S-adenosyl-L-methionine = H+ + N1-methylguanosine9 in tRNA + S-adenosyl-L-homocysteine.
Identifier: GO:0052905
Synonyms: tRNA (guanine(9)-N(1))-methyltransferase activity; tRNA (guanosine(9)-N(1))-methyltransferase activity; tRNA (guanosine(9)-N1-)-methyltransferase activity
Parent terms: is a tRNA (guanine) methyltransferase activity
